Transcription factor: TFE3 (transcription factor binding to IGHM enhancer 3)
Species: Homo sapiens
Database: ChEA3 tissue library, adipose
Content: genes co-expressed with the factor in samples of this tissue

Co-expressed genes (300):
NATD1, CNPPD1, ARL8A, DNAJB2, DGKZ, MAPK3, CD151, VEGFB, TNFSF12, USF2, ACBD4, TLE2, SCAMP2, ARHGEF40, TPD52L2, PALM, ZBTB7B, KIF1C, PYGO2, NUCB1, EPHX1, TMEM109, PNPLA2, HECTD3, FADS3,
SLC35A4, GDPD5, FLOT1, SNRPA, NAPA, INPP5K, ZNF358, TLE5, PRKACA, MMP28, CPNE2, CD99L2, SH2B1, CTDSP1, INTS15, POLR2E, PYROXD2, DAB2IP, MGLL, CDC37, SOD3, MAPRE3, LZTR1, ADRA2A, LAMB3,
TNIP1, SYVN1, FBXW4, RNPEPL1, RXRA, SDR39U1, DMTN, RP11-864I4.1, PNMA8B, TBC1D17, PRR14, ITPK1, MARCHF2, FHIP2B, MAF1, MYL9, DDAH2, SLC35C1, TMEM222, MCAM, RGS11, CRELD1, ASCC2, FRS3, TINAGL1,
GNAI2, EGLN2, STK40, REPIN1, ARAF, TBC1D9B, BAG6, RAB5C, RDH5, CAPNS1, FLOT2, INF2, IL17RE, MYO1C, TRARG1, TUBG2, CALB2, MOB2, GORASP1, CTIF, CLEC3B, RASA3, LIPE, MUM1, GAS2L1,
SLC2A4RG, ABHD14B, NPEPL1, SNN, PARP3, C16orf86, EHD2, BOK, CLU, RNF208, RAB11B, VSIR, SH3GLB2, TRIM8, SYNGR2, BTBD6, AIFM2, ZNF385A, ANXA11, DGAT1, HSPB6, ALAD, HOOK2, TSPAN15, INO80E,
MSTO1, UNC119, WFS1, AKT1S1, BCAM, TESK1, KIFC2, AGPAT3, AGPAT2, AVPR2, ANO8, TEAD2, C6orf136, ILRUN, TRIP10, INHBB, LRP5, PKN3, PIGZ, CST3, VWA1, EXOC3, RFNG, SSBP3, TOM1L2,
EXOC3L1, YBX2, GPX4, BCAP31, PRSS36, SLC29A1, ASPNAT, KLF14, DOCK6, PLA2G6, HSPB8, RRAS, SCARF1, BLCAP, SPRYD3, SSU72, PARP10, GJA4, RNF167, CEBPA, FCGRT, GRINA, GPI, TAF1C, B3GALT4,
CDK2AP2, NHERF2, ZCCHC24, AC255361.1, GIPC1, CYB5R3, SIGIRR, MGAT3, LYL1, CDK11B, TCF7L1, RGL2, NME4, BCL7B, EML3, MAN2C1, RARRES2, DYNLRB1, INPP5E, RAB6B, ZMIZ2, TOLLIP, TNK2, PLVAP, GET4,
DEDD, GSTK1, CRYAB, FAM234A, RELA, PBXIP1, ZFTRAF1, ENGASE, RNF220, TBC1D25, LRP3, VPS4A, ARRDC1, ZFYVE21, MMP24OS, RHOXF1, LFNG, GPX1, SLC25A28, IRX6, TMEM214, LGALS3BP, TBKBP1, ATF6B, ZSCAN18,
MMP15, DECR2, SAP25, GLI4, ACAD9, ZNF541, PPIL2, SPSB3, NPR1, SNRNP70, ATP6V0E2, UCKL1, TYMP, ATG4B, RAB1B, CLEC14A, MAP3K11, TMCO4, HPS1, CUEDC1, FAAH, TMEM143, TMUB2, RASIP1, UCK1,
MEPCE, SELENOW, SCRN2, GNA12, ACAP3, UBAP1, CCDC107, PRKD2, ZDHHC8, COX4I2, SH2D3C, TSPAN9, B4GALT2, ITGA7, PLPP1, GIMAP1-GIMAP5, PJA1, SSH3, AKT1, CRIP1, RNF10, GATA3, AKAP17A, C2CD4C, HDAC6,
PPP1R1A, ULK3, SF3A2, SYNPO, SF3B4, ARL2, PGAP3, CHTF8, CLDN5, PXDC1, ICAM2, TBCD, ESAM, CENPT, SPNS2, KAT2A, TRIM47, FOXS1, ULK1, GRAMD4, WRAP73, H1-10, SSC4D, PRICKLE4, ZNF768
